Organism: Homo sapiens
Source: Probes & Drugs

Targets (4):
- KCNH2 (potassium voltage-gated channel subfamily H member 2): biochemical pActivity 5.58
- CTSD (cathepsin D): biochemical pActivity 4.19
- BACE1 (beta-secretase 1): inhibitor; biochemical pActivity 6.21; cellular pActivity 9.21
- BACE2 (beta-secretase 2): biochemical pActivity 9.06

Compound: LY3202626
